Transcription factor: CREB1 (cAMP responsive element binding protein 1)
Species: Homo sapiens
Database: ChEA3 tissue library, lymphatic
Content: genes co-expressed with the factor in samples of this tissue

Co-expressed genes (300):
DCP1A MRPS31P4 LINC00680 ZFP90 PARGP1 CSNK1G1 ZNF518A CASP8AP2 MRPS31P5 PDXDC2P PARG ZNF154 SLC71A3P BMS1P4 ZNF718 ZNF550 POLR1HASP BMS1P7 ARMH4 RP11-15H20.8 RP11-128B16.5 TRGV1 HCG22 BMS1P2 ZC3H10
ERICH6 CTD-2547E10.6 CD99P1 GNRHR ALG1L2 ZNF969P AC009120.3 RPL23AP53 PFN1P4 HSFY2 RP11-343C2.9 RP11-27I1.4 DEFB109B RP11-402G3.5 RFX4 RP11-123K3.4 OBI1 AC005779.2 RP3-465N24.5 NBPF5P PDPK1 CTD-2313N18.7 TRIM17 RIOX1 ENPP7P1
RNASE11 VPS11 TSSK1B RP11-303G3.6 MIPEPP3 TRPC5OS SMURF2P1 PFN1P8 PGBD4P3 RP1-302G2.5 PDZK1P1 RP11-885B4.2 GS1-259H13.13 ANKRD18CP MRPL35P3 RP11-84A14.6 H2BC1 RP1-172N19.1 SUGT1P3 RP11-111F5.5 SUGT1P1 ANKRD20A5P NOL12 NBPF1 FAM238A
TPTE2P2 RP1-283E3.4 RP11-505K9.4 RP11-206L10.8 CDIPTOSP RP11-402G3.3 RP11-453E17.3 RP5-937E21.8 CTD-2666L21.1 CCDC179 WASHC2EP CXorf51B FUT4 AC096579.13 DET1 RP11-113D6.10 RP11-343C2.7 STRIP1 LRRC37BP1 RP11-382B18.5 NKAPP1 TPTE CST13P STPG4 RP11-73B2.6
TUBA3C DEFB109D PPP1R2B RP11-262H14.11 AC007875.2 FAM236A CTB-161M19.2 ANOS2P TDH CEP164P1 WASHC2FP KCNJ13 CATSPERZ GPR79P FER1L5 RP11-141C7.2 RP11-574E24.3 C16orf82 RNY4P13 AC093642.5 KIF27 TRIM26BP PPP1R2 FIGNL2 LA16C-306E5.2
OR7E126P ZNF345 CFAP99 EXO5 XX-FW81066F1.2 SMIM2 AC130709.1 AC092835.2 CCDC150P1 TUBA3E RP11-795F19.5 HCG27 CSPG4P11 AC004381.8 PRIM2 OR7E47P RP3-511B24.5 CHFR RP11-6B6.3 SERGEF ZBTB45P1 RP11-690I21.3 H1-12P RP11-475I24.9 BMS1P3
STXBP4 RP4-614O4.11 PIGBOS1 RP11-495P10.10 AC068279.3 HMGB3P20 PFN1P3 RP11-392E22.5 ADAM7 PAIP2 ESRRAP2 WEE2 BMS1 TRGV2 RPS21P4 RP11-407P15.1 AC016582.2 CHMP4A RP13-33H18.1 CCDC200 RP11-295P9.13 RP11-274B21.13 IFT70B UBE2Q2P1 GOLGA8M
ZNF512 CTD-2116N17.1 ATE1OSP ROCK1 TEX21P RBBP4P2 TRGV3 AF011889.5 AC010547.9 SCAMP1 EIF4ENIF1 RP11-458D21.5 AC010980.2 NUPR2 PRPF18 SRP54-AS1 ULK4P2 RP11-322N21.2 LRRC77P PPP1R2P1 ALX3 CCDC180 GAPDHS RPL7P42 KIZ
SPDYE18 RP11-508N22.9 CH17-478G19.2 AC007228.8 R3HDM2 GLUD1P2 PGAM2 ZKSCAN2 JRK RP11-23J9.6 PSPC1P1 FDPSP7 RPL23AP87 RP11-756A22.7 CSPG4P5 CCDC196 DUSP19 RP3-461F17.3 INHCAP LINC00674 Z97634.3 UBE2Q2P2 RP11-43F13.1 THTPA GS1-600G8.4
TTC36 BBOF1 RP11-50E11.2 HLA-L PDPR OR5BK1P NR2E3 ZRANB1 RP11-23J9.7 CCDC192 BEND3P1 BRI3BP GCSHP3 RPL23AP34 GHRL RP11-1223D19.1 STARD5 CH17-270A2.2 PDPK2P RP11-346J10.2 RP11-192I24.1 RP11-252A24.2 CSPG4P10 RP11-204M4.2 FGF11
AP000304.12 SHQ1 RP1-37E16.12 CERS6 SPTLC1P1 LRRC7 PARP4P3 VMA12 LASP1NB RP11-643G16.4 ENPP7P4 GFOD3P RBM4B RP11-69A21.2 SSUH2 FOXN3 RP11-141C7.5 ABHD16A RP11-249L12.1 SPNS1 AC006116.20 EMG1 ERCC4 RP11-369J21.13 IDSP1
TMEM191C SUZ12P1 FBXO24 RP11-104G3.2 LIAT1 RP11-100G15.12 ST3GAL1P1 INCA1 DNAAF4 SLC30A5 MDP1 XXBAC-BPG32J3.20 HSPA14 RP11-763B22.3 RP11-106M3.2 RP11-697N18.3 WDR89 ZNF286B SYNJ2BP-COX16 ANKRD20A11P RP11-611O2.3 RP11-6L6.2 RPL23AP1 C10orf143 RP11-55J15.2
